# corpus morphology defective

Organism: Caenorhabditis elegans
Source: WormBase phenotype annotations

Any variation in the form, structure or composition of the extended anterior region of the pharynx lying just anterior to the isthmus and terminal bulb compared to control (Wormatlas).

Genes whose perturbation gives this phenotype (1):
- pha-3: (allele) WBPaper00001709

Identifier: WBPhenotype:0000492
Parent terms: is a pharyngeal morphology variant
